Organism: Mus musculus
Source: Gene Ontology annotations
Aspect: biological process
Evidence codes: IEA electronic annotation; IMP mutant phenotype; ISO sequence orthology; ISS sequence or structural similarity

Genes annotated directly (4):
- Anxa1 (annexin A1): involved in, ISO
- Tacr2 (tachykinin receptor 2): involved in, ISO; IEA
- Ube2q1 (ubiquitin-conjugating enzyme E2Q family member 1): acts upstream of or within, IMP PMID:23108111
- Vip (vasoactive intestinal polypeptide): involved in, ISS

GO term: prolactin secretion
The regulated release of prolactin, a peptide hormone that stimulates lactation, from secretory granules in the anterior pituitary.
Identifier: GO:0070459
Parent terms: is a protein secretion; is a peptide hormone secretion
